Mullerian Aplasia
Homo sapiens, Harmonizome dataset DisGeNET Gene-Disease Associations

Link: https://www.disgenet.org/browser/0/1/0/C0431637
Set type: disease
Association: gene-disease associations curated from genetic association studies
Measurement: genetic association by data aggregation from genome-wide association and other genetic association studies

Genes (9):
TBX6 LHX1 SHOX GALT MKS1 WNT4 MKKS TSPY1 HNF1B
